NONHSAG003227
Homo sapiens, miEAA, NPInter mature

microRNAs (5):
hsa-miR-199a-5p, hsa-miR-199b-5p, hsa-miR-219a-5p, hsa-miR-3129-5p, hsa-miR-4782-5p
